Abnormal Duodenum Morphology MP:0003271
Mus musculus, Enrichr library MGI Mammalian Phenotype Level 4 2024

Set type: genes associated with a phenotype
Resource: http://www.informatics.jax.org/

Genes (25):
- Smad4 (SMAD family member 4)
- Pdx1 (pancreatic and duodenal homeobox 1)
- Ihh (Indian hedgehog)
- Ak4 (adenylate kinase 4)
- Slc12a5 (solute carrier family 12, member 5)
- Vamp4 (vesicle-associated membrane protein 4)
- Rbm22 (RNA binding motif protein 22)
- Ca2 (carbonic anhydrase 2)
- Shh (sonic hedgehog signaling molecule)
- Cdkn1c (cyclin dependent kinase inhibitor 1C)
- Pitx2 (paired-like homeodomain transcription factor 2)
- Prkg1 (protein kinase, cGMP-dependent, type I)
- Epcam (epithelial cell adhesion molecule)
- Ireb2 (iron responsive element binding protein 2)
- Tmem248 (transmembrane protein 248)
- Cadps2 (Ca2+-dependent activator protein for secretion 2)
- Kl (klotho)
- Manba (mannosidase, beta A, lysosomal)
- Fbxl3 (F-box and leucine-rich repeat protein 3)
- Il2ra (interleukin 2 receptor, alpha chain)
- Runx1t1 (RUNX1 translocation partner 1)
- Spink1 (serine peptidase inhibitor, Kazal type 1)
- Nkx2-3 (NK2 homeobox 3)
- Lipa (lipase A, lysosomal acid type)
- Mnx1 (motor neuron and pancreas homeobox 1)
